DG(22:6(4Z,7Z,10Z,13Z,16Z,19Z)/18:3(9Z,12Z,15Z)/0:0)
Homo sapiens, Harmonizome dataset HMDB Metabolites of Enzymes

Link: http://www.hmdb.ca/metabolites/HMDB07772
Set type: metabolite
Association: protein-metabolite associations by manual literature curation
Measurement: association by literature curation

Genes (120):
- DGKZ (diacylglycerol kinase zeta)
- PLPP1 (phospholipid phosphatase 1)
- GAL3ST1 (galactose-3-O-sulfotransferase 1)
- LIPC (lipase C, hepatic type)
- PLCD3 (phospholipase C delta 3)
- DGKQ (diacylglycerol kinase theta)
- AWAT2 (acyl-CoA wax alcohol acyltransferase 2)
- PLCB2 (phospholipase C beta 2)
- PNPLA3 (patatin like domain 3, 1-acylglycerol-3-phosphate O-acyltransferase)
- PNLIP (pancreatic lipase)
- PRKCZ (protein kinase C zeta)
- ROCK2 (Rho associated coiled-coil containing protein kinase 2)
- PLEKHM1P1 (pleckstrin homology and RUN domain containing M1 pseudogene 1)
- DGAT2 (diacylglycerol O-acyltransferase 2)
- DGAT1 (diacylglycerol O-acyltransferase 1)
- PLCZ1 (phospholipase C zeta 1)
- SNTG1 (syntrophin gamma 1)
- PNPLA2 (patatin like domain 2, triacylglycerol lipase)
- CDIPT (CDP-diacylglycerol--inositol 3-phosphatidyltransferase)
- KSR1 (kinase suppressor of ras 1)
- PRKCA (protein kinase C alpha)
- CIT (citron rho-interacting serine/threonine kinase)
- ARHGEF28 (Rho guanine nucleotide exchange factor 28)
- DAGLB (diacylglycerol lipase beta)
- RACGAP1 (Rac GTPase activating protein 1)
- CHN2 (chimerin 2)
- PLEKHM3 (pleckstrin homology domain containing M3)
- VAV2 (vav guanine nucleotide exchange factor 2)
- PRKCI (protein kinase C iota)
- CDS2 (CDP-diacylglycerol synthase 2)
- LIPE (lipase E, hormone sensitive type)
- LIPF (lipase F, gastric type)
- LIPG (lipase G, endothelial type)
- MOGAT3 (monoacylglycerol O-acyltransferase 3)
- TRPC6 (transient receptor potential cation channel subfamily C member 6)
- STAC2 (SH3 and cysteine rich domain 2)
- CHN1 (chimerin 1)
- PRKCG (protein kinase C gamma)
- RASSF5 (Ras association domain family member 5)
- TRPC7 (transient receptor potential cation channel subfamily C member 7)
- CHPT1 (choline phosphotransferase 1)
- MOGAT1 (monoacylglycerol O-acyltransferase 1)
- PRKCQ (protein kinase C theta)
- DGKD (diacylglycerol kinase delta)
- PLCH2 (phospholipase C eta 2)
- DGKE (diacylglycerol kinase epsilon)
- DGKA (diacylglycerol kinase alpha)
- GMIP (GEM interacting protein)
- VAV3 (vav guanine nucleotide exchange factor 3)
- UNC13A (unc-13 homolog A)
- PRKD1 (protein kinase D1)
- DEF8 (differentially expressed in FDCP 8 homolog)
- PLEKHM1 (pleckstrin homology and RUN domain containing M1)
- VAV1 (vav guanine nucleotide exchange factor 1)
- PRKD3 (protein kinase D3)
- MYO9B (myosin IXB)
- ARHGEF2 (Rho/Rac guanine nucleotide exchange factor 2)
- STAC3 (SH3 and cysteine rich domain 3)
- RASGRP1 (RAS guanyl releasing protein 1)
- AWAT1 (acyl-CoA wax alcohol acyltransferase 1)
- TNS2 (tensin 2)
- PLCG2 (phospholipase C gamma 2)
- CDC42BPB (CDC42 binding protein kinase beta)
- RAPGEF2 (Rap guanine nucleotide exchange factor 2)
- PLCH1 (phospholipase C eta 1)
- PRKCH (protein kinase C eta)
- ARHGAP29 (Rho GTPase activating protein 29)
- PLPP3 (phospholipid phosphatase 3)
- LPL (lipoprotein lipase)
- DGAT2L6 (diacylglycerol O-acyltransferase 2 like 6)
- TRPC3 (transient receptor potential cation channel subfamily C member 3)
- PNLIPRP3 (pancreatic lipase related protein 3)
- DGKB (diacylglycerol kinase beta)
- PGS1 (phosphatidylglycerophosphate synthase 1)
- PLCB3 (phospholipase C beta 3)
- PLCD4 (phospholipase C delta 4)
- PNPLA4 (patatin like domain 4, phospholipase and triacylglycerol lipase)
- CDC42BPG (CDC42 binding protein kinase gamma)
- RASGRP4 (RAS guanyl releasing protein 4)
- AGK (acylglycerol kinase)
- PLCB4 (phospholipase C beta 4)
- BRAF (B-Raf proto-oncogene, serine/threonine kinase)
- DGKI (diacylglycerol kinase iota)
- PLCB1 (phospholipase C beta 1)
- DGKH (diacylglycerol kinase eta)
- DAGLA (diacylglycerol lipase alpha)
- PRKCB (protein kinase C beta)
- PDZD8 (PDZ domain containing 8)
- KSR2 (kinase suppressor of ras 2)
- RASGRP2 (RAS guanyl releasing protein 2)
- ARAF (A-Raf proto-oncogene, serine/threonine kinase)
- PRKCE (protein kinase C epsilon)
- SGMS2 (sphingomyelin synthase 2)
- MYO9A (myosin IXA)
- UNC13B (unc-13 homolog B)
- ARHGAP45 (Rho GTPase activating protein 45)
- SGMS1 (sphingomyelin synthase 1)
- MOGAT2 (monoacylglycerol O-acyltransferase 2)
- RASSF1 (Ras association domain family member 1)
- PITPNM1 (phosphatidylinositol transfer protein membrane associated 1)
- PRKD2 (protein kinase D2)
- CDC42BPA (CDC42 binding protein kinase alpha)
- RASGRP3 (RAS guanyl releasing protein 3)
- PNLIPRP1 (pancreatic lipase related protein 1)
- PRKCD (protein kinase C delta)
- RAF1 (Raf-1 proto-oncogene, serine/threonine kinase)
- PLCE1 (phospholipase C epsilon 1)
- STAC (SH3 and cysteine rich domain)
- UNC13C (unc-13 homolog C)
- PLPP2 (phospholipid phosphatase 2)
- PNLIPRP2 (pancreatic lipase related protein 2 (gene/pseudogene))
- PCYT1A (phosphate cytidylyltransferase 1A, choline)
- AKAP13 (A-kinase anchoring protein 13)
- ROCK1 (Rho associated coiled-coil containing protein kinase 1)
- PLCD1 (phospholipase C delta 1)
- CEL (carboxyl ester lipase)
- PLCG1 (phospholipase C gamma 1)
- DGKG (diacylglycerol kinase gamma)
- CDS1 (CDP-diacylglycerol synthase 1)
- DGKK (diacylglycerol kinase kappa)
